14-3-3 proteins (14-3-3)
Drosophila melanogaster, FlyBase gene groups

Identifier: FBgg0000708

Members (2):
- 14-3-3epsilon (14-3-3epsilon)
- 14-3-3zeta (14-3-3zeta)
